Organism: Drosophila melanogaster
Source: FlyBase phenotype annotations (phenotypic class, or the anatomical structure affected)

Genes whose perturbation gives this phenotype (4):
- wg (wingless): wg<l-12> PMID:7601002
- mys (myospheroid): mys<xR04> (germline clone) PMID:7750648
- Smurf (SMAD specific E3 ubiquitin protein ligase): Smurf<15C> (dorsal, rescuable maternal effect) PMID:11703946
- fs(2)mel4 (female sterile (2) maternal effect lethal 4): fs(2)mel4<2> (maternal effect); fs(2)mel4<1> (maternal effect)

Further genes annotated to more specific terms (6):
- N (Notch)
- Delta (delta)
- Su(H) (Suppressor of Hairless)
- Cdc42 (Cell division cycle 42)
- shot (short stop)
- fng (fringe)

Phenotype: stomodeum
The anterior part of the embryonic digestive system deriving from the stomodeal invagination of the ectoderm.
Identifier: FBbt:00000439
Parent terms: is a multicellular structure; part of presumptive embryonic/larval digestive system; part of dorsal closure embryo
Child terms with annotated genes: proventriculus inner layer primordium (6); proventriculus intermediate layer primordium (6)
